# SOX7 (SRY-box transcription factor 7)

Organism: Homo sapiens
Source: RegNetwork

Targets (2):
SMAD5 SMAD7
